Organism: Rattus norvegicus
Source: Alliance of Genome Resources disease annotations
Evidence codes: IEA electronic annotation

Associated genes (1):
- Hccs (holocytochrome c synthase): implicated via orthology, IEA based on HCCS (Hsa)

Disease: linear skin defects with multiple congenital anomalies 1
A syndromic microphthalmia characterized by unilateral or bilateral microphthalmia and linear skin defects on the face and neck in females and in utero lethality in males that has material basis in heterozygous or hemizygous mutation in the HCCS gene on chromosome Xp22.2.
Identifier: DOID:0111808
Synonyms: LSDMCA1; MCOPS7; microphthalmia, dermal aplasia, and sclerocornea; microphthalmia-dermal aplasia-sclerocornea syndrome; microphthalmia with linear skin defect syndrome; microphthalmia with linear skin lesions syndrome
Parent terms: is a X-linked dominant disease; is a syndromic microphthalmia; is a MLS syndrome
